Organism: Rattus norvegicus
Source: Rat Genome Database disease ontology annotations
Evidence codes: ISO sequence orthology

Genes annotated directly (58):
- Abca13 (ATP binding cassette subfamily A member 13): susceptibility, ISO PMID:27366209
- Alx4 (ALX homeobox 4): severity, ISO PMID:27895854
- Amigo2 (adhesion molecule with Ig like domain 2): ISO PMID:15107827
- Apoc1 (apolipoprotein C1): ISO PMID:21267442
- Apoc3 (apolipoprotein C3): ISO PMID:21267442 | disease progression, ISO PMID:27002935
- Arid1a (AT-rich interaction domain 1A): disease progression, ISO PMID:25717252 | exacerbates, ISO PMID:22808142 | severity, ISO PMID:24293408
- Birc2 (baculoviral IAP repeat-containing 2): exacerbates, ISO PMID:31964418
- Birc3 (baculoviral IAP repeat-containing 3): disease progression, ISO PMID:31964418
- Birc7 (baculoviral IAP repeat-containing 7): exacerbates, ISO PMID:31964418
- Braf (B-Raf proto-oncogene, serine/threonine kinase): ISO from ClinVar PMID:12068308
- Calr (calreticulin): ameliorates, ISO PMID:25619450
- Cat (catalase): ISO PMID:31396300
- Cd44 (CD44 molecule): disease progression, ISO PMID:16425351
- Cdc73 (cell division cycle 73): exacerbates, ISO PMID:18080135
- Cdh1 (cadherin 1): ISO from ClinVar PMID:10211998 | severity, ISO PMID:24293408
- Cdk12 (cyclin-dependent kinase 12): exacerbates, ISO PMID:31523177
- Cdkn2a (cyclin-dependent kinase inhibitor 2A): ISO from ClinVar PMID:10491434
- Erbb2 (erb-b2 receptor tyrosine kinase 2): ISO from ClinVar PMID:18413839
- Gpx1 (glutathione peroxidase 1): exacerbates, ISO PMID:24228025 | susceptibility, ISO PMID:27957666
- Gpx4 (glutathione peroxidase 4): susceptibility, ISO PMID:27957666
- Hnrnpa0 (heterogeneous nuclear ribonucleoprotein A0): severity, ISO PMID:23007704
- Hras (HRas proto-oncogene, GTPase): ISO from ClinVar PMID:11150980
- Il1b (interleukin 1 beta): ISO PMID:31396300
- Il6 (interleukin 6): ISO PMID:31396300
- Irf1 (interferon regulatory factor 1): ISO PMID:9679752
- Kmt2d (lysine methyltransferase 2D): ISO PMID:30177394
- Lrrc56 (leucine rich repeat containing 56): ISO from ClinVar PMID:11150980
- Map2k4 (mitogen activated protein kinase kinase 4): severity, ISO PMID:10854223
- Mapk14 (mitogen activated protein kinase 14): disease progression, ISO PMID:32243890 | exacerbates, ISO PMID:30238991
- Mir20a (microRNA 20a): ISO PMID:27756776
- Mir31 (microRNA 31): ISO PMID:21658006
- Naip6 (NLR family, apoptosis inhibitory protein 6): disease progression, ISO PMID:31964418
- Nras (NRAS proto-oncogene, GTPase): ISO from ClinVar PMID:10598665
- Pik3ca (phosphatidylinositol-4,5-bisphosphate 3-kinase, catalytic subunit alpha): ISO from ClinVar PMID:15016963; ISO from ClinVar PMID:17376864; ISO from ClinVar PMID:22209294; 1 more
- Plce1 (phospholipase C, epsilon 1): ameliorates, ISO PMID:24796667
- Pmepa1 (prostate transmembrane protein, androgen induced 1): ISO PMID:11568975
- Ppp2r1a (protein phosphatase 2 scaffold subunit A alpha): ISO from ClinVar PMID:25741868
- Pten (phosphatase and tensin homolog): ISO from ClinVar PMID:10866302
- Ptpn13 (protein tyrosine phosphatase, non-receptor type 13): ISO PMID:10660140 | disease progression, ISO PMID:32536826
- Ptpra (protein tyrosine phosphatase, receptor type, A): ISO PMID:16338072
- Ptprz1 (protein tyrosine phosphatase, receptor type Z1): ISO PMID:16338072
- Rac1 (Rac family small GTPase 1): exacerbates, ISO PMID:23485997
- Rnaset2 (ribonuclease T2): disease progression, ISO PMID:32528897
- Rnf43 (ring finger protein 43): severity, ISO PMID:30380024
- RT1-Ba (RT1 class II, locus Ba): susceptibility, ISO PMID:9506344
- Rtel1 (regulator of telomere elongation helicase 1): susceptibility, ISO PMID:27366209
- Slc7a5 (solute carrier family 7 member 5): ISO PMID:21501294
- Stat1 (signal transducer and activator of transcription 1): exacerbates, ISO PMID:33042401
- Stat2 (signal transducer and activator of transcription 2): ISO PMID:33042401
- Stat3 (signal transducer and activator of transcription 3): ISO PMID:33042401 | exacerbates, ISO PMID:33042401
- Stat4 (signal transducer and activator of transcription 4): ISO PMID:33042401
- Stat5a (signal transducer and activator of transcription 5A): exacerbates, ISO PMID:33042401
- Stat5b (signal transducer and activator of transcription 5B): exacerbates, ISO PMID:33042401
- Stat6 (signal transducer and activator of transcription 6): exacerbates, ISO PMID:33042401
- Tp53 (tumor protein p53): ISO PMID:30554333
- Ubr5 (ubiquitin protein ligase E3 component n-recognin 5): ameliorates, ISO PMID:27590582
- Xiap (X-linked inhibitor of apoptosis): disease progression, ISO PMID:31964418
- Xpo1 (exportin 1): ameliorates, ISO PMID:30115935 | exacerbates, ISO PMID:28373767

Further genes annotated to more specific terms (7):
C3, Psca, Alb, Apc, Smo, Xrcc1, Gli1

Disease: gastric adenocarcinoma
A stomach carcinoma that derives from epithelial cells of glandular origin.
Identifier: DOID:3717
Synonyms: adenocarcinoma of stomach; cancer of stomach, adenocarcinoma; stomach adenocarcinoma
Parent terms: is a adenocarcinoma; is a stomach carcinoma
Child terms with annotated genes: gastric papillary adenocarcinoma (2); gastric diffuse adenocarcinoma (1); gastric cardia adenocarcinoma (2); gastric tubular adenocarcinoma (2); Gastric Adenocarcinoma and Proximal Polyposis of the Stomach (2)
